microRNA set: nucleotide-excision repair, preincision complex assembly (GO:0006294)
Species: Homo sapiens
Database: miEAA, GO Annotations indirect mature

microRNAs (80):
hsa-miR-1200, hsa-miR-122-3p, hsa-miR-1250-3p, hsa-miR-1285-5p, hsa-miR-1289, hsa-miR-129-5p, hsa-miR-143-3p, hsa-miR-153-5p, hsa-miR-1976, hsa-miR-19a-5p, hsa-miR-19b-1-5p, hsa-miR-19b-2-5p, hsa-miR-2052, hsa-miR-2276-5p, hsa-miR-3198, hsa-miR-378a-5p, hsa-miR-3977, hsa-miR-4287, hsa-miR-4294, hsa-miR-4309, hsa-miR-4324, hsa-miR-4445-5p, hsa-miR-4469, hsa-miR-4495, hsa-miR-4534,
hsa-miR-4685-3p, hsa-miR-4695-3p, hsa-miR-4708-5p, hsa-miR-4722-3p, hsa-miR-4760-3p, hsa-miR-4770, hsa-miR-544b, hsa-miR-548a-5p, hsa-miR-548ab, hsa-miR-548ad-5p, hsa-miR-548ae-5p, hsa-miR-548ak, hsa-miR-548am-5p, hsa-miR-548ap-5p, hsa-miR-548aq-5p, hsa-miR-548ar-5p, hsa-miR-548as-5p, hsa-miR-548au-5p, hsa-miR-548av-5p, hsa-miR-548ay-5p, hsa-miR-548b-5p, hsa-miR-548bb-5p, hsa-miR-548c-5p, hsa-miR-548d-5p, hsa-miR-548h-5p,
hsa-miR-548i, hsa-miR-548j-5p, hsa-miR-548k, hsa-miR-548l, hsa-miR-548o-5p, hsa-miR-548w, hsa-miR-548y, hsa-miR-551b-5p, hsa-miR-559, hsa-miR-5680, hsa-miR-5696, hsa-miR-579-3p, hsa-miR-6088, hsa-miR-642a-5p, hsa-miR-6514-5p, hsa-miR-660-3p, hsa-miR-664a-3p, hsa-miR-664b-3p, hsa-miR-6727-3p, hsa-miR-6747-3p, hsa-miR-6759-3p, hsa-miR-6791-3p, hsa-miR-6829-3p, hsa-miR-6867-3p, hsa-miR-6869-5p,
hsa-miR-6892-3p, hsa-miR-7113-3p, hsa-miR-8054, hsa-miR-8055, hsa-miR-8082
